# regulation protein catabolic process at postsynapse

Organism: Homo sapiens
Source: SynGO

Annotated genes (7):
- TRIM3 (tripartite motif containing 3): PMID 20352094 (cultneuron, nonneuron, confocal, wb, generic, rnai, overexpression)
- NEDD4 (NEDD4 E3 ubiquitin protein ligase): PMID 21148011 (cultneuron, confocal, generic, wb, rnai, overexpression)
- EGLN1 (egl-9 family hypoxia inducible factor 1): PMID 26972007 (intacttissue, cultneuron, confocal, wb, generic, knockout, rnai, antibody)
- KLHL17 (kelch like family member 17): PMID 17062563 (cultneuron, nonneuron, confocal, rnai, overexpression)
- VHL (von Hippel-Lindau tumor suppressor): PMID 26972007 (intacttissue, cultneuron, nonneuron, confocal, wb, generic, knockout, rnai, overexpression)
- PIN1 (peptidylprolyl cis/trans isomerase, NIMA-interacting 1): PMID 28458925 (intacttissue, cultneuron, confocal, wb, generic, rnai, antagonist, antibody)
- CUL3 (cullin 3): PMID 17062563 (cultneuron, nonneuron, confocal, wb, generic, knockout, overexpression)

GO term: GO:0140252
